serine-type peptidase activity (GO:0008236)
Caenorhabditis elegans, WormEnrichr library Coexpression Predicted GO Molecular Function 2018

Set type: genes predicted for the term from their co-expression with genes already linked to it

Genes (200):
aat-5, abts-1, abts-3, acc-4, acr-19, acr-5, aex-3, aex-6, amt-3, arrd-17, avr-14, best-22, cal-4, camt-1, cat-1, cca-1, ccb-1, cccp-1, cdk-14, ceh-17, cest-19, cfi-1, cha-1, che-3, cho-1,
ckk-1, ckr-2, clip-1, cmk-1, cpna-4, cpna-5, crh-1, daf-2, daf-3, daf-37, daf-4, dat-1, dep-1, dgk-1, dkf-2, dlk-1, dop-2, dop-3, dop-5, dop-6, dsh-1, dyn-1, eat-16, eat-4, egl-19,
egl-2, egl-21, egl-30, egl-36, egl-47, epc-1, F10E7.9, F21D12.3, flp-1, flp-18, gar-1, gar-2, gar-3, gbb-1, gbb-2, glc-3, glc-4, glr-3, glr-5, gnrr-4, gpa-7, gpcp-1, H10E21.5, hda-4, hif-1,
ida-1, inx-1, jnk-1, K11H12.9, kcc-2, kcnl-1, kcnl-2, kin-2, klu-1, klu-2, kvs-3, let-526, lgc-30, lgc-31, lgc-37, lgc-39, lgc-46, lgc-50, lgc-56, lgc-57, lin-14, lit-1, lron-14, M03C11.1, mapk-15,
marc-5, mec-2, mec-4, mef-2, mgl-1, mgl-2, mgl-3, mnk-1, mod-1, mvk-1, nac-3, ncl-1, ncx-4, nhr-6, nmr-1, npr-14, npr-23, npr-3, ocr-1, odr-10, osm-3, pac-1, pck-1, pde-1, pde-4,
pde-6, pdfr-1, pitp-1, pkc-1, plc-1, plx-1, ptl-1, ptp-3, rab-3, rgs-1, rpm-1, rund-1, sad-1, sbt-1, sea-2, seb-3, ser-1, ser-3, ser-4, ser-5, shl-1, shw-3, slo-1, sma-9, snt-1,
snt-3, snt-4, spsb-1, sta-1, stn-1, sulp-1, syd-1, T04C9.1, tag-180, tax-6, tba-5, tbc-16, tbc-17, tbc-8, tmc-1, tom-1, tpa-1, trk-1, trp-1, trp-2, twk-13, twk-29, twk-39, tyra-3, ubc-17,
ubc-21, unc-10, unc-103, unc-104, unc-13, unc-16, unc-18, unc-2, unc-25, unc-31, unc-32, unc-36, unc-43, unc-47, unc-49, unc-68, unc-7, unc-73, unc-77, unc-80, unc-9, Y52B11A.4, Y67D8C.9, zfh-2, zfp-3
